Organism: Homo sapiens
Source: Harmonizome dataset HMDB Metabolites of Enzymes
Set type: metabolite
Association: protein-metabolite associations by manual literature curation
Measurement: association by literature curation

Genes (34):
- PNLIPRP1 (pancreatic lipase related protein 1)
- APOC3 (apolipoprotein C3)
- LIPF (lipase F, gastric type)
- CEL (carboxyl ester lipase)
- PNLIP (pancreatic lipase)
- DGAT1 (diacylglycerol O-acyltransferase 1)
- CPT1A (carnitine palmitoyltransferase 1A)
- LIPG (lipase G, endothelial type)
- APOA1 (apolipoprotein A1)
- MOGAT1 (monoacylglycerol O-acyltransferase 1)
- APOA5 (apolipoprotein A5)
- APOB (apolipoprotein B)
- LIPE (lipase E, hormone sensitive type)
- MTTP (microsomal triglyceride transfer protein)
- PLB1 (phospholipase B1)
- MOGAT3 (monoacylglycerol O-acyltransferase 3)
- PNLIPRP2 (pancreatic lipase related protein 2 (gene/pseudogene))
- PNPLA4 (patatin like domain 4, phospholipase and triacylglycerol lipase)
- APOE (apolipoprotein E)
- CD36 (CD36 molecule (CD36 blood group))
- P4HB (prolyl 4-hydroxylase subunit beta)
- CETP (cholesteryl ester transfer protein)
- DGAT2 (diacylglycerol O-acyltransferase 2)
- MOGAT2 (monoacylglycerol O-acyltransferase 2)
- LIPA (lipase A, lysosomal acid type)
- LIPC (lipase C, hepatic type)
- LPL (lipoprotein lipase)
- MGLL (monoglyceride lipase)
- SLC27A1 (solute carrier family 27 member 1)
- PNPLA3 (patatin like domain 3, 1-acylglycerol-3-phosphate O-acyltransferase)
- CPT2 (carnitine palmitoyltransferase 2)
- CES1 (carboxylesterase 1)
- CPT1B (carnitine palmitoyltransferase 1B)
- APOA4 (apolipoprotein A4)

Gene set: TG(20:0/18:2(9Z,12Z)/20:1(11Z))
Link: http://www.hmdb.ca/metabolites/HMDB45874
